phosphorus metabolic process
Gallus gallus, Gene Ontology annotations

The chemical reactions and pathways involving the nonmetallic element phosphorus or compounds that contain phosphorus.

Identifier: GO:0006793
Synonyms: phosphorus metabolism
Parent terms: is a metabolic process
Child terms with annotated genes: nucleoside triphosphate metabolic process (93); deoxyribonucleoside diphosphate biosynthetic process (2); organophosphate metabolic process (618); diphosphate metabolic process (2)
Aspect: biological process
Further genes annotated only to more specific terms: 618
Evidence codes: IEA electronic annotation

Genes annotated directly (3):
- DGKE (diacylglycerol kinase epsilon): involved in, IEA
- FIG4 (FIG4 phosphoinositide 5-phosphatase): involved in, IEA
- INPP4A (inositol polyphosphate-4-phosphatase type I A): involved in, IEA
